PMC7386311-mmc3.xlsx-VENN DOWN-11 Common Elements In icMERS And COVID19
Homo sapiens, Enrichr library Rummagene signatures

Study: PMC7386311
Set type: gene sets mined from supplementary tables of open-access papers
Resource: https://rummagene.com/

Labelled down (12):
NSG2 LGI3 RCSD1 PPP1R2B HSD17B13 PPP1R2P1 PPP1R2 ZBTB16 C1QL1 CSF1R ESRRB PTPRQ
